Disease: Fetal Nutrition Disorders
Species: Rattus norvegicus
Database: Rat Genome Database disease ontology annotations
Description: Disorders caused by nutritional imbalance, either overnutrition or undernutrition, in the FETUS in utero.
Identifier: DOID:9004797
Synonyms: Fetal Malnutrition; Fetal Nutrition Disorder
Parent terms: is a Fetal Diseases; is a Malnutrition
Evidence codes: IEP expression pattern; ISO sequence orthology

Genes annotated directly (6):
- Nphs1 (NPHS1 adhesion molecule, nephrin): IEP PMID:23977013
- Col1a1 (collagen type I alpha 1 chain): IEP PMID:23977013
- Nphs2 (NPHS2 stomatin family member, podocin): IEP PMID:23977013
- Maoa (monoamine oxidase A): ISO from CTD PMID:22340208
- Col1a2 (collagen type I alpha 2 chain): IEP PMID:23977013
- Zeb2 (zinc finger E-box binding homeobox 2): IEP PMID:23977013
